Organism: Drosophila melanogaster
Source: FlyBase phenotype annotations (phenotypic class, or the anatomical structure affected)

Genes whose perturbation gives this phenotype (277):
- 14-3-3epsilon (14-3-3epsilon): 14-3-3ε<j2B10> PMID:12431373; 14-3-3ε<S-696> PMID:12431373; 14-3-3ε<j2B10> (germline clone) PMID:12431373
- Aatf: Aatf<nutmeg-21.3> (germline clone) PMID:23450845
- adp: adp<60>
- AGO1: AGO1<14> (germline clone) PMID:22445511; AGO1<EMS> (germline clone) PMID:22445511; AGO1<k08121> (germline clone) PMID:22445511
- alpha-Spec: α-Spec<rg41> (germline clone) PMID:9012516
- alphaTub67C: αTub67C<P40> PMID:10601329; αTub67C<kav-21g> PMID:19622631; αTub67C<P40> PMID:10353897
- Apc2: Apc2<N175K> PMID:11862214; Apc2<ΔS> PMID:11084333
- aPKC: aPKC<k06403> (germline clone) PMID:19789180; aPKC<k06403> (germline clone) PMID:11734648
- apt: apt<tdf-PΔ3> (germline clone) PMID:10021333; apt<41> (germline clone) PMID:10021333
- arm: arm<4> PMID:8269848; arm<4> (somatic clone) PMID:12783796; arm<4> (somatic clone) PMID:16129787; 4 more
- armi: armi<72.1> PMID:15035984
- Arp1: Arp1<c04425> (germline clone) PMID:29035202; Arp1<1> (germline clone) PMID:17360970; Arp1<4D2> PMID:29035202
- Arp3: Arp3<EP3640> (germline clone) PMID:11854308
- Arpc1 (Actin-related protein 2/3 complex, subunit 1): Arpc1<R337st> (germline clone) PMID:11854308; Arpc1<Q25st> (germline clone) PMID:11854308
- arx: arx<GS12962> PMID:23913921
- asp: asp<DD4> PMID:11870210
- atl: atl<1> PMID:17030474
- Atx2: Atx2<06490> (germline clone) PMID:12524342; Atx2<X1> (germline clone) PMID:12524342
- aurB: aurB<1689> PMID:22865736
- ball: ball<Z3-0437> (oogenesis stage S14) PMID:16230526
- baz: baz<unspecified> (germline clone) PMID:11734648; baz<815-8> (germ-line clone) PMID:11516655
- bcd: bcd<CRISPR> PMID:38167241
- bel: bel<S074407> (germline clone) PMID:21447549; bel<S047110> (germline clone) PMID:21447549
- beta-Spec: β-Spec<FY18> (cell non-autonomous, somatic clone) PMID:25589787
- BicC: BicC<unspecified>
- BicD: BicD<almond-14.4> (germline clone) PMID:23450845; BicD<almond-28.3> (germline clone) PMID:23450845; BicD<H2> PMID:11254350; 12 more
- bip: bip<653> (oogenesis stage S14B)
- Brca2: Brca2<KO> PMID:30207912
- bru1 (bruno 1): bru1<QB> PMID:11309853; bru1<QB> PMID:15579696
- Btk: Btk<unspecified> (oogenesis stage S14) PMID:9660965
- c(3)G: c(3)G<68> PMID:15545646
- cacahuete: cacahuete<48.1> (germline clone) PMID:23450845
- capt: capt<unspecified> (germ-line clone) PMID:10985383; capt<unspecified> (ectopic, germ-line clone) PMID:10985383; capt<10> (ectopic, germ-line clone) PMID:10985383; 2 more
- capu: capu<1> PMID:24089467; capu<EY12344> PMID:38206959; capu<EE> (oogenesis stage S8) PMID:8681792; 1 more
- cashew: cashew<26.5> (germline clone) PMID:23450845; cashew<20.7> (germline clone) PMID:23450845; cashew<29.9> (germline clone) PMID:23450845; 1 more
- Ccn: Ccn<MI03160-TG4.un> (absent) PMID:36602539
- Cdc42: Cdc42<3> (germline clone) PMID:23250210; Cdc42<4> (germline clone, maternal effect) PMID:10772800
- Cenp-C (Centromeric protein-C): Cenp-C<Z3-4375> PMID:24248385
- CG18190: EB-SUN<KO> PMID:39475714
- CG44249: miso<null> PMID:40169226
- chb: chb<6> PMID:12538517
- Chc: Chc<4> PMID:24718986
- cher: cher<Q1042X> PMID:12885568; cher<Q683X> PMID:12885568
- chic: chic<221> (oogenesis stage S8) PMID:8681792; chic<11> PMID:15979065; chic<1> PMID:8269848; 1 more
- chif: chif<BG02820a> (somatic clone) PMID:18545683
- ck: ck<13> PMID:25236597
- clt: clt<1> PMID:16578845
- cnc: cnc<03921> (germline clone) PMID:8978055
- cos: cos<1> (somatic clone) PMID:10769240
- cpa: cpa<69E> (germline clone) PMID:19576200
- Cul2: Cul2<EY09124> PMID:21869472
- Cul5: Cul5<EY21463> PMID:20140218
- CycE: CycE<01672> PMID:8843202
- dap: dap<4> (germline clone) PMID:12588841
- DCP2 (Decapping protein 2): DCP2<del21> (germline clone) PMID:32007453
- Dcr-1: Dcr-1<Q1147X> PMID:16099838; Dcr-1<38E3> (germline clone) PMID:22445511; Dcr-1<21B2> (germline clone) PMID:22445511; 4 more
- DCTN2-p50: DCTN2-p50<k16109> (germline clone); DCTN2-p50<k16109> (germline clone) PMID:16971474
- Delta: Delta<M> PMID:14536057
- Dg: Dg<323> (germline clone) PMID:12441301; Dg<323> (germline clone) PMID:17215867; Dg<323> (germline clone) PMID:19250553; 1 more
- Dhc64C: Dhc64C<6-10> (germline clone) PMID:17360970; Dhc64C<6-12> PMID:9199367; Dhc64C<4-19> PMID:9199367; 1 more
- dic: dic<1> PMID:11245582; dic<1> PMID:9655806
- didum: didum<234> (germline clone) PMID:34856125
- Dlic: Dlic<unspecified> (germline clone) PMID:18799620
- Dp: Dp<a2> (germline clone) PMID:10887081
- drosha: drosha<21K11> (germline clone) PMID:22445511
- EcR: EcR<M554fs> (oogenesis stage S14, heat sensitive) PMID:10757764; EcR<R344Q> (oogenesis stage S14, heat sensitive) PMID:10757764; EcR<A483T> (oogenesis stage S14, heat sensitive) PMID:10757764; 1 more
- ed: ed<1X5> (somatic clone) PMID:22280890
- Egfr: Egfr<f24> (cell non-autonomous, somatic clone) PMID:16908845
- egh: egh<27> (germline clone) PMID:9012507; egh<medley>; egh<3> (germline clone) PMID:9012507; 6 more
- egl: egl<1> PMID:9716529; egl<1> PMID:10679010; egl<1> PMID:11731477
- eIF4A: eIF4A<pecan-19.6> (germline clone) PMID:23450845
- Eip75B: Eip75B<18> (germline clone) PMID:10498692
- elgi: elgi<1> PMID:18927152
- els: els<unspecified> (germline clone) PMID:12874138
- EndoB: EndoB<54> PMID:24401369
- endos: endos<00003> (oogenesis stage S14) PMID:14738879; endos<00003> PMID:18927152
- ens: ens<swo> PMID:22425998; ens<PB> PMID:19081075
- flw: flw<FP41> (somatic clone) PMID:21490061
- Fmr1: Fmr1<3> (ectopic) PMID:15737929
- fng: fng<13> (cell non-autonomous, somatic clone) PMID:12399305
- fs(1)127: fs(1)127<127> PMID:11156616
- fs(1)259: fs(1)259<259> (increased number) PMID:11156616
- fs(1)513: fs(1)513<1> (oogenesis stage S7)
- fs(1)K10: fs(1)K10<13> PMID:8518190
- fs(1)N: fs(1)N<13>
- fs(1)ne1: fs(1)ne1<f> (oogenesis stage S10A) PMID:2503424; fs(1)ne1<e> PMID:2503424; fs(1)ne1<h> PMID:2503424; 5 more
- fs(1)ne10: fs(1)ne10<a> PMID:2503424
- fs(1)ne11: fs(1)ne11<a> PMID:2503424
- fs(1)ne13: fs(1)ne13<a> PMID:2503424
- fs(1)ne2: fs(1)ne2<a> PMID:2503424; fs(1)ne2<b> PMID:2503424
- fs(1)ne3: fs(1)ne3<b> PMID:2503424
- fs(1)ne4: fs(1)ne4<b> PMID:2503424; fs(1)ne4<a> PMID:2503424
- fs(1)ne5: fs(1)ne5<a> (oogenesis stage S10B) PMID:2503424; fs(1)ne5<a> (oogenesis stage S10A) PMID:2503424
- fs(1)ne6: fs(1)ne6<a> PMID:2503424
- fs(1)ne7: fs(1)ne7<a> PMID:2503424
- fs(1)ne8: fs(1)ne8<a> PMID:2503424
- fs(1)ne9: fs(1)ne9<a> PMID:2503424
- fs(2)A15: fs(2)A15<8-378> PMID:4363796
- fs(2)A17: fs(2)A17<8-381> PMID:4363796; fs(2)A17<8-393> PMID:4363796; fs(2)A17<8-368> PMID:4363796; 3 more
- fs(2)A18: fs(2)A18<7-467> PMID:4363796
- Fs(2)Ugr: Fs(2)Ugr<1>
- fs(3)A1: fs(3)A1<1-320> PMID:4363796; fs(3)A1<1-256> PMID:4363796
- fs(3)A10: fs(3)A10<7-508> PMID:4363796
- fs(3)A16: fs(3)A16<6-240> PMID:4363796
- fs(3)A17 (female sterile (3) A17): fs(3)A17<7-978> PMID:4363796
- fu: fu<52> PMID:16516445; fu<50> (cell non-autonomous, somatic clone) PMID:12163413
- gammaTub37C: γTub37C<3> PMID:24677508
- gig: gig<2R5> (germline clone) PMID:24531791; gig<1R8> (germline clone) PMID:24531791; gig<11R10> (germline clone) PMID:24531791
- glo (glorund): glo<162x> (germline clone) PMID:19013444
- glob1 (globin 1): glob1<KG06649> (germline clone) PMID:27503269; glob1<KG06649> PMID:27503269
- gnu: gnu<305> PMID:28555567
- Gprk2: Gprk2<06936> PMID:9217001
- grk: grk<2B6> (germline clone) PMID:15829517; grk<ΔFRT> PMID:21103393
- gus: gus<Z409> (oogenesis stage S9) PMID:12479811; gus<Z409> (oogenesis stage S8) PMID:12479811; gus<Z409> PMID:12479811
- hazelnut: hazelnut<30.1> (germline clone) PMID:23450845
- Hecw: Hecw<CI> (ectopic) PMID:34531401
- hh: hh<αTub84B.PB> PMID:9927465; hh<hs.PI> PMID:8620839
- Hrb27C: Hrb27C<02647> (germ-line clone) PMID:15130489; Hrb27C<k02814> (germ-line clone) PMID:15130489; Hrb27C<k16203> (germ-line clone) PMID:15130489
- Hrs (Hepatocyte growth factor regulated tyrosine kinase substrate): Hrs<D28> PMID:19571114
- hts: hts<ΔG> PMID:17215303; hts<I775fs> PMID:32883702; hts<R913fs> PMID:32883702; 1 more
- hup: hup<1> PMID:9504923
- Hus1-like: Hus1-like<37> PMID:17327271
- if: if<B2> (oogenesis stage S14) PMID:11553324
- Incenp (Inner centromere protein): Incenp<QA26> (oogenesis stage S13) PMID:19104074; Incenp<QA26> (oogenesis stage S12) PMID:19104074; Incenp<18.197> PMID:33836043; 1 more
- iPLA2-VIA: iPLA2-VIA<Δ23> PMID:34506510
- jagn: jagn<W153X> (germline clone) PMID:17389229; jagn<K38X> (germline clone) PMID:17389229; jagn<Q21X> (germline clone) PMID:17389229
- kay: kay<2> (oogenesis stage S14, somatic clone) PMID:11472834; kay<S135103> (oogenesis stage S14, somatic clone) PMID:11472834; kay<1> (oogenesis stage S9, somatic clone) PMID:11472834
- kek1: kek1<k07332> (somatic clone) PMID:18545683
- kel: kel<DE1> PMID:11854310; kel<DE1> PMID:26384358; kel<DE1> PMID:15979065
- Khc (Kinesin heavy chain): Khc<7.288> (germ-line clone) PMID:12477385; Khc<k13219> (somatic clone) PMID:18545683; Khc<27> PMID:21307100; 11 more
- kst: kst<unspecified> PMID:10477760
- l(2)gl (lethal (2) giant larvae): l(2)gl<F311> (oogenesis stage S9, heat sensitive) PMID:10410900; l(2)gl<F311> (heat sensitive) PMID:10410900; l(2)gl<F311> (conditional ts) PMID:10410900
- l(3)mbt (lethal (3) malignant brain tumor): l(3)mbt<GM76> (somatic clone, increased number) PMID:29511022
- l(3)ry85: l(3)85.43<85.43>
- Lam: Lam<04643> (germline clone) PMID:11533666; Lam<P> PMID:9166402; Lam<a7> (germline clone) PMID:11533666
- Lint-1: Lint-1<1> PMID:29511022; Lint-1<1> (increased number) PMID:29511022; Lint-1<1> (increased number, heat sensitive) PMID:29511022
- Lis-1: Lis-1<G10.14> (germline clone) PMID:10498683; Lis-1<k13209> (somatic clone) PMID:18545683; Lis-1<E415> PMID:10559989
- Lkb1: Lkb1<4B1-11> (germline clone) PMID:12540903; Lkb1<4A4-2> (germline clone) PMID:12540903; Lkb1<4B1-11> (germ-line clone) PMID:12540903; 1 more
- lky: lky<KO> (increased number) PMID:36342916
- lqfR: lqfR<D66> (oogenesis stage S9) PMID:22043285
- lsn: lsn<SS6> PMID:19571114; lsn<XX3> PMID:19571114; lsn<ZZ13> PMID:19571114; 1 more
- mael: mael<r20> (germline clone) PMID:9409682; mael<unspecified> PMID:10825285
- mama: mama<1> (maternal effect); mama<lto5> (maternal effect)
- Mbs: Mbs<T541> (somatic clone) PMID:21490061; Mbs<T666> (somatic clone) PMID:21490061; Mbs<T791> (somatic clone) PMID:21490061
- me31B (maternal expression at 31B): me31B<Δ1> (germline clone) PMID:11546740; me31B<Δ2> (germline clone) PMID:11546740
- mei-218: mei-218<6-7> PMID:12062057
- mei-P22 (meiotic P22): mei-P22<unspecified> PMID:38865189
- mei-P26: mei-P26<mfs1> PMID:18528333
- Mer (Merlin): Mer<ts1> (conditional ts) PMID:11171392
- Met: Met<27> (oogenesis stage S13) PMID:9826649; Met<27> (oogenesis stage S8) PMID:9826649; Met<27> (oogenesis stage S11) PMID:9826649; 4 more
- Mettl3: Mettl3<c1> (increased number) PMID:21873203
- mew: mew<498> (oogenesis stage S14) PMID:11553324
- milt: milt<k14514b> (germ-line clone) PMID:16887820; milt<92> (germ-line clone) PMID:16887820; milt<EY01559> (germ-line clone) PMID:16887820; 1 more
- mio: mio<1> PMID:14973288; mio<unspecified> PMID:14973288; mio<2> PMID:14973288; 1 more
- Moe: Moe<X5> PMID:12360288
- Mps1: Mps1<ald-1> PMID:17630834; Mps1<C3> PMID:17630834
- Msp300: Msp300<sz75> (maternal effect, germ-line clone) PMID:16337624
- msps: msps<MJ208> PMID:11433295
- mtrm: mtrm<126>
- mus301: mus301<660> PMID:9362456; mus301<094> PMID:9362456; mus301<094> PMID:9716529
- Myc: Myc<P0> (oogenesis stage S11) PMID:14993190; Myc<P1> (oogenesis stage S11) PMID:14993190
- mys: mys<10> (oogenesis stage S14) PMID:11553324
- N (Notch): N<l1N-ts1> PMID:1451667; N<55e11> (anterior posterior gradient) PMID:14536057
- nain: nain<4A3-6> (germline clone) PMID:12874138
- nansen: nansen<unspecified> (germline clone) PMID:12874138
- ncd: ncd<unspecified> PMID:22865736; ncd<DN.54aa.GFP> (embryonic stage) PMID:23077560
- Nct: Nct<agro> (cell non-autonomous) PMID:11782316
- Neurl4: Neurl4<Δ1> PMID:26116656
- Nipped-B: Nipped-B<GL00574> PMID:27291057
- noix: noix<20.6> (germline clone) PMID:23450845; noix<16.5> (germline clone) PMID:23450845
- nudE (nudE): nudE<11R2> (germline clone) PMID:24531791; nudE<39A> (germline clone) PMID:24531791
- Nup154: Nup154<tlp1> PMID:9732281
- Nup44A (Nucleoporin at 44A): Nup44A<Δ15> PMID:21521741
- nuss: nuss<43.7> (germline clone) PMID:23450845; nuss<29.5> (germline clone) PMID:23450845
- okr: okr<AA> PMID:17327271
- orb: orb<7E4-5> PMID:12874138; orb<F303> PMID:11809824; orb<mel> PMID:10851125; 1 more
- Orc1: Orc1<hs.PA> (oogenesis stage S10B) PMID:10228158
- osk: osk<KO> PMID:27516619; osk<unspecified> PMID:33798537
- otu: otu<3> PMID:7286449; otu<7> PMID:3922925; otu<PΔ5> PMID:8436275; 1 more
- ovo: ovo<D1> (oogenesis stage S3) PMID:21782810; ovo<D1> (oogenesis stage S4) PMID:10101125; ovo<D1> (oogenesis stage S2) PMID:21782810; 1 more
- ox: ox<107-2> (germline clone) PMID:11102369
- p53: p53<B41.5> PMID:35023826; p53<2> (oogenesis stage S2) PMID:20522776; p53<5A-1-4> PMID:35023826; 1 more
- pAbp: pAbp<k10109> (germline clone, oogenesis stage S5) PMID:21782810; pAbp<k10109> (germline clone, oogenesis stage S6) PMID:21782810
- par-1: par-1<k06323> (oogenesis stage S9) PMID:17275299; par-1<W3> (germline clone) PMID:11245586; par-1<Δ-16> (germline clone) PMID:11231123; 1 more
- par-6: par-6<Δ226> (germline clone) PMID:11516655
- Parg: Parg<27.1> (cell non-autonomous, germline clone) PMID:22453833; Parg<27.1> (cell non-autonomous, somatic clone) PMID:22453833
- park: park<25> PMID:21383066; park<P21> PMID:20869429; park<P23> PMID:20869429
- pasha (partner of drosha): pasha<36B2> (germline clone) PMID:22445511
- Past1: Past1<60-4> PMID:19174465; Past1<110-1> PMID:19174465
- Pcyt1: Pcyt1<99> PMID:14597574; Pcyt1<unspecified> (somatic clone) PMID:14597574; Pcyt1<BN81> PMID:14597574; 1 more
- Pfdn2: Pfdn2<j9B4> (germline clone) PMID:8978055
- Pgd (Phosphogluconate dehydrogenase): Pgd<n1> PMID:3928431; Pgd<n2> PMID:3928431
- ph-p: ph-p<lac> PMID:14993188
- pistachio-26F: pistachio-26F<32.1> (cell non-autonomous, somatic clone) PMID:23450845
- Pka-C1: Pka-C1<H2> (germ-line clone) PMID:16291786; Pka-C1<H2> (germline clone) PMID:16291786; Pka-C1<G9> PMID:8391504; 4 more
- Polr2A: Polr2A<ts> (germline clone) PMID:3929014; Polr2A<1> (germline clone) PMID:2499512
- ppan: ppan<j6B6> PMID:10359593
- Ppcs: Ppcs<1>
- psq: psq<1>
- ptc: ptc<S2> (somatic clone) PMID:10769240
- pum: pum<01688> PMID:10471709; pum<04277> PMID:10471709
- Pxn: Pxn<11> PMID:38000777
- qin (qin): qin<M41-13> PMID:22157814
- qua: qua<8> PMID:8044841; qua<1> PMID:8044841; qua<10> PMID:8044841; 2 more
- Rab11: Rab11<ex2> (germline clone) PMID:11807042; Rab11<ex1> (germline clone) PMID:11807042
- Rack1 (Receptor of activated protein kinase C 1): Rack1<EY00128> (somatic clone) PMID:18545683
- rad201: rad201<1> PMID:6785153
- Ras85D: Ras85D<ΔC40B> (cell non-autonomous, somatic clone) PMID:16908845; Ras85D<05703> PMID:8978043
- Rbsn-5: Rbsn-5<C241> (germline clone) PMID:18272590
- RecQ4 (RecQ4 helicase): RecQ4<14> (germline clone) PMID:19572017
- rhea: rhea<2> (cell non-autonomous, somatic clone) PMID:15852002
- Rho1: Rho1<rev220> (maternal effect) PMID:10556060
- rn: rn<X49> PMID:2496007; rn<21> PMID:2496007; rn<23> PMID:2496007; 5 more
- Rok: Rok<2> (germline clone) PMID:16887114
- Rop: Rop<G27> (germline clone) PMID:10656772
- Rpp30: Rpp30<18.2> (germline clone) PMID:23450845
- RpS2: RpS2<P> (oogenesis stage S5)
- RpS5b: RpS5b<CRISPR> (oogenesis, oogenesis) PMID:34495316; RpS5b<G5346> (increased number) PMID:31551467; RpS5b<G5346> (germline clone, increased number) PMID:31551467; 1 more
- S: S<Kojak> PMID:10068471
- S6k: S6k<07084> PMID:8978055
- SA1: SA1<GL00534> PMID:27291057; SA1<86> (germline clone) PMID:27291057
- Sec5: Sec5<E10> (germline clone) PMID:15728258; Sec5<E10> (germline clone) PMID:14681190
- Sec6: Sec6<Ex15> (germline clone) PMID:15728258
- Sema2a: Sema2a<unspecified> (somatic clone) PMID:18545683
- shg: shg<k03401> PMID:9716529; shg<k03401> PMID:9759729; shg<R69> PMID:12393817; 11 more
- shi: shi<1> PMID:1692513
- shot: shot<3> (germline clone) PMID:34089646; shot<3> (germline clone) PMID:14738730; shot<3> PMID:14517208; 2 more
- sina: sina<A4> PMID:31107865
- slmb: slmb<unspecified> (somatic clone, increased number) PMID:15857915; slmb<unspecified> (germline clone) PMID:12874138; slmb<unspecified> (somatic clone) PMID:15857915
- sn: sn<S289N> PMID:8722779
- soft-boiled: soft-boiled<6-57> (germline clone) PMID:12930750
- spin: spin<E14.1> (germline clone) PMID:15998804; spin<Δ2b> (germline clone) PMID:15998804; spin<11F5> (germline clone) PMID:15998804
- spir: spir<1> (oogenesis stage S9) PMID:17925229
- spn-A: spn-A<3> PMID:9362456; spn-A<2> PMID:9362456
- spn-B: spn-B<1> PMID:9362456
- spn-D: spn-D<2> PMID:9362456
- spn-E: spn-E<hls-03987> PMID:7590230; spn-E<hls-03987>; spn-E<1> PMID:9362456; 2 more
- sqd: sqd<j4B4> (germline clone) PMID:16291786; sqd<j4B4> (germ-line clone) PMID:16291786; sqd<1> PMID:16291786; 1 more
- sqh: sqh<AX3> (germline clone) PMID:34856125; sqh<AX3> (germline clone) PMID:9412474; sqh<1> (germline clone) PMID:7601006; 1 more
- squ: squ<unspecified> PMID:17543859
- Src64B: Src64B<ko> PMID:16775001; Src64B<Δ17> PMID:15979065; Src64B<Δ17> PMID:16775001
- SRPK: SRPK<2> (germline clone) PMID:17507684
- ssp2: ssp2<Δ19> PMID:26668329; ssp2<32> PMID:26668329; ssp2<136> PMID:26668329; 1 more
- Stat92E: Stat92E<j6C8> PMID:14536057
- stil: stil<1> PMID:9093851; stil<4> PMID:9093851; stil<2> PMID:9093851
- stl: stl<8-1204> PMID:4363796; stl<unspecified> PMID:19752215
- swa: swa<6> (oogenesis stage S10) PMID:12070614; swa<6> (oogenesis stage S12) PMID:12070614; swa<VA11> (oogenesis stage S11) PMID:12070614; 13 more
- Sxl: Sxl<f4> PMID:10572053; Sxl<f18> PMID:10572053; Sxl<fd> (germline clone) PMID:1743482
- Syx13: Syx13<ff16> PMID:11732848
- Syx1A: Syx1A<L371> (germline clone) PMID:9265652; Syx1A<Δ229> PMID:10656772
- Taf1: Taf1<XS-2232> PMID:10655500; Taf1<EP421> PMID:10655500
- Taf6: Taf6<XS-922> (germline clone) PMID:11564865
- Taf9: Taf9<1> PMID:10207100
- Tbcb (Tubulin-binding cofactor B): Tbcb<1> (germline clone) PMID:22855530
- TER94: TER94<22-30> (germline clone) PMID:10656772; TER94<26-8> (germline clone) PMID:10656772
- tho2: tho2<macadamia-46.3> (germline clone) PMID:23450845; tho2<macadamia-27.7> (germline clone) PMID:23450845; tho2<macadamia-47.1> (germline clone) PMID:23450845; 2 more
- Tm1: Tm1<eg9> PMID:28028052; Tm1<KO> (somatic clone) PMID:27396338
- trbl: trbl<EP1119> PMID:10850493
- TSG101: TSG101<2> PMID:19571114
- tsr: tsr<2> (ectopic, germ-line clone) PMID:10985383; tsr<1> (ectopic, germ-line clone) PMID:10985383
- ttk: ttk<twp> (germline clone, oogenesis stage S14) PMID:19934014; ttk<1e11> (oogenesis stage S10B, somatic clone) PMID:19934014; ttk<twp> (oogenesis stage S12, somatic clone) PMID:19934014; 3 more
- twe: twe<1> PMID:18927152
- twin: twin<ry5> PMID:15703281; twin<S3> PMID:15703281; twin<ry3> PMID:15703281
- Uhg4: Uhg4<208-ΔG> PMID:36451091; Uhg4<208-ΔF> PMID:36451091
- unc-45: unc-45<4B4-10> (germline clone) PMID:34856125; unc-45<6C3-11> (germline clone) PMID:34856125; unc-45<4F2-4> (germline clone) PMID:34856125
- upd1: upd1<hs.PM> PMID:11830571
- vag: vag<unspecified> (germline clone) PMID:12874138
- vas: vas<PH165> (oogenesis stage S6) PMID:9521895; vas<PH165> (oogenesis stage S10) PMID:9521895; vas<15> PMID:9521910; 3 more
- Vmat: Vmat<SH0459> PMID:19033154
- vret: vret<70> PMID:21831924; vret<39> PMID:21831924; vret<46> PMID:21831924
- wac: wac<Δ12> PMID:23785300
- wash: wash<Δ185> PMID:29549166
- wde: wde<d06198> (germline clone) PMID:19750210; wde<TD63> (germline clone) PMID:19750210
- yellow-g: yellow-g<EY01493> (oogenesis stage S14) PMID:14723854
- Ykt6: Ykt6<C> (decreased number, germline clone) PMID:34856414; Ykt6<C> (germline clone) PMID:34856414
- yl: yl<262b> (oogenesis stage S13) PMID:2886508; yl<15> (oogenesis stage S10) PMID:15955846; yl<262b> (oogenesis stage S10) PMID:2886508; 1 more
- zuc: zuc<unspecified> PMID:17543859

Further genes annotated to more specific terms (45):
abs, abz, asun, aub, bob, c(2)M, cni, ct, cup, CycG, del, Dnaaf5, Doa, enc, era, Fs(2)Ket, GatA, hdm, hfp, kibra, l(2)61E5, LanA, mago, mei-38, noi,
Nup62, ord, pds5, Pi4KIIIalpha, plu, ranshi, rngo, sktl, SMC5, SMC6, spn-F, stau, Su(var)3-9, sub, tau, tefu, Top1, tsu, tud, vls

Phenotype: oocyte
Female germline cell that develops from one of the 16 cyst cells (the presumptive oocyte) produced by a cystoblast. It matures in an egg chamber of the ovariole and will be released from the ovary as an egg.
Identifier: FBbt:00004886
Parent terms: is a female germline cell; part of egg chamber
Child terms with annotated genes: oocyte nucleus (89); pole plasm (8); stage S1 oocyte (4)
